Organism: Mus musculus
Source: Alliance of Genome Resources curated wild-type expression
Aspect: anatomical structure

Genes expressed here (37):
- Arc (activity regulated cytoskeletal-associated protein): (TS27, RNA in situ) PMID:25450958
- Atp1b2 (ATPase, Na+/K+ transporting, beta 2 polypeptide): (TS28, immunohistochemistry) PMID:28373281
- Calb2 (calbindin 2): (TS28, immunohistochemistry) PMID:19074032; (TS27, immunohistochemistry) PMID:15525772
- Casp3 (caspase 3): (TS28, immunohistochemistry) PMID:28018171
- Cdh8 (cadherin 8): (TS27, RNA in situ) PMID:12966220; (TS28, RNA in situ) PMID:12966220
- Efna5 (ephrin A5): (TS27, RNA in situ) PMID:21060110
- Epha5 (Eph receptor A5): (TS28, RNA in situ) PMID:9221918
- Etv5 (ets variant 5): (TS28, RNA in situ) PMID:24952961
- Gadd45a (growth arrest and DNA-damage-inducible 45 alpha): (TS27, RNA in situ) PMID:25450958
- Gadd45b (growth arrest and DNA-damage-inducible 45 beta): (TS27, RNA in situ) PMID:25450958
- Gadd45g (growth arrest and DNA-damage-inducible 45 gamma): (TS27, RNA in situ) PMID:25450958
- Grn (granulin): (TS28, knock-in reporter) PMID:20737593; (TS28, immunohistochemistry) PMID:20737593
- Igsf21 (immunoglobulin superfamily, member 21): (TS28, knock-in reporter) PMID:28864826
- Lrrk2 (leucine-rich repeat kinase 2): (TS28, RNA in situ) PMID:23675505
- Map2 (microtubule-associated protein 2): (TS28, immunohistochemistry) PMID:28373281
- Npas2 (neuronal PAS domain protein 2): (TS28, RNA in situ) PMID:24952961
- Nr2f2 (nuclear receptor subfamily 2, group F, member 2): (TS28, immunohistochemistry) PMID:19074032
- Ntn4 (netrin 4): (TS28, RNA in situ) PMID:21216843
- Olfm2 (olfactomedin 2): (TS28, knock-in reporter) PMID:25218043
- Pcdhb: (TS28, RNA in situ) PMID:22969705
- Pcdhb15 (protocadherin beta 15): (TS28, RNA in situ) PMID:22969705
- Pcdhb16 (protocadherin beta 16): (TS28, RNA in situ) PMID:22969705
- Pcdhb19 (protocadherin beta 19): (TS28, RNA in situ) PMID:22969705
- Pcdhb22 (protocadherin beta 22): (TS28, RNA in situ) PMID:22969705
- Pcdhb3 (protocadherin beta 3): (TS28, RNA in situ) PMID:22969705
- Pvalb (parvalbumin): (TS28, immunohistochemistry) PMID:19074032
- Rorb (RAR-related orphan receptor beta): (TS27, RNA in situ) PMID:12966220; (TS28, RNA in situ) PMID:12966220
- Slc1a2 (solute carrier family 1 (glial high affinity glutamate transporter), member 2): (TS28, immunohistochemistry) PMID:28373281
- Slc29a4 (solute carrier family 29 (nucleoside transporters), member 4): (TS28, RNA in situ) PMID:17408864
- Sst (somatostatin): (TS28, immunohistochemistry) PMID:19074032
- Tafa1 (TAFA chemokine like family member 1): (TS28, knock-in reporter) PMID:32123192
- Tenm2 (teneurin transmembrane protein 2): (TS27, RNA in situ) PMID:16919471
- Tenm3 (teneurin transmembrane protein 3): (TS28, RNA in situ) PMID:16919471; (TS27, RNA in situ) PMID:16919471
- Tenm4 (teneurin transmembrane protein 4): (TS27, RNA in situ) PMID:16919471
- Unc5d (unc-5 netrin receptor D): (TS28, RNA in situ) PMID:21216843
- Usp8 (ubiquitin specific peptidase 8): (TS27, immunohistochemistry) PMID:20633544
- Wfs1 (wolframin ER transmembrane glycoprotein): (TS27, RNA in situ) PMID:24694561; (TS28, RNA in situ) PMID:24694561

Further genes annotated to more specific terms (4):
- Elmo1 (engulfment and cell motility 1)
- Elmo2 (engulfment and cell motility 2)
- Lsamp (limbic system-associated membrane protein)
- Drd2 (dopamine receptor D2)

Structure: visual cortex
Identifier: EMAPA:36446
Parent terms: part of occipital cortex
Child terms with annotated genes: primary visual cortex (9)
